GO term: arginase activity
Species: Candidozyma auris
Database: Gene Ontology annotations
Description: Catalysis of the reaction: L-arginine + H2O = L-ornithine + urea.
Identifier: GO:0004053
Parent terms: is a hydrolase activity, acting on carbon-nitrogen (but not peptide) bonds, in linear amidines
Aspect: molecular function
Evidence codes: IEA electronic annotation

Genes annotated directly (1):
- CJI97_004354: enables, IEA
